Organism: Rattus norvegicus
Source: Gene Ontology annotations
Aspect: biological process
Evidence codes: ISO sequence orthology

Genes annotated directly (1):
- Spr (sepiapterin reductase): acts upstream of or within, ISO

GO term: pteridine metabolic process
The chemical reactions and pathways involving pteridine, pyrazino(2,3-dipyrimidine), the parent structure of pterins and the pteroyl group.
Identifier: GO:0019889
Synonyms: pteridine metabolism
Parent terms: is a pteridine-containing compound metabolic process
